Organism: Homo sapiens
Source: GTRD 20.06
Method: at least one ChIP-seq meta-cluster of the factor in the promoter, -1000 to +100 bp from the transcription start site

Bound genes (1126):
ABCB10, ABCD1, ABHD11, ABHD14A, ABHD14A-ACY1, ABHD14B, ABHD5, ABL2, AC004895.1, AC005332.1, AC006483.2, AC007493.2, AC008622.2, AC008734.2, AC008763.1, AC009309.1, AC009403.2, AC011445.2, AC012615.1, AC020910.5, AC022098.2, AC022154.1, AC084809.1, AC110285.6, AC117394.2,
AC118553.1, AC120024.1, AC133552.5, AC139530.1, AC233992.3, ACADS, ACAT1, ACBD7, ACOT7, ACSL3, ACSL4, ACSS2, ACTL6B, ACTN4, ACTR1B, ACTR3C, ADAM15, ADAMTSL5, ADD1, ADRM1, AF129408.1, AFF4, AFF4-DT, AFTPH, AGPAT3,
AGPS, AGPS-DT, AHDC1, AK3, AK4, AK6, AL022313.2, AL031848.2, AL049780.2, AL137060.3, AL157888.1, AL355001.2, AL512288.1, AL591178.1, AL691432.2, ALAD, ALDH1A2, ALKBH4, ALYREF, AMACR, AMZ2, ANAPC11, ANAPC13, ANGPTL6, ANK1,
ANKRD11, ANKRD12, ANKRD16, ANO10, ANXA11, AP000547.3, AP002433.1, AP002478.2, AP006287.2, AP006621.1, AP1AR, AP3B2, AP3D1, APMAP, APOO, APRT, ARFGAP1, ARHGAP22, ARHGAP26, ARHGAP31-AS1, ARHGEF1, ARHGEF12, ARID2, ARMH3, ARPC1B,
ARPC5L, ARRDC2, ARVCF, ASB1, ASH1L, ASIC1, ASL, ATG4D, ATIC, ATOX1, ATP11A, ATP5F1D, ATP6V1A, AURKAIP1, AVL9, B3GALT6, B3GALT9, BAHD1, BAZ1A-AS1, BCAP31, BCKDK, BCL2L1, BEND3, BHLHE40, BICD2,
BICDL1, BICRA, BLTP3B-DT, BMAL1, BMP8A, BMP8B, BNIP2, BRD7, BRI3, BRSK2, BSCL2, BTBD1, BTN2A2, BX323046.1, C11orf91, C19orf73, C1orf216, C21orf58, C2CD2, C2orf68, C2orf92, C7orf25, C8orf88, C9orf78, CABIN1,
CACTIN-AS1, CAMK2G, CAPN1, CAPN1-AS1, CAPN12, CAPRIN1, CARD19, CARS2, CASP3, CASTOR3P, CATIP-AS1, CATSPER2P1, CATSPERD, CBLN1, CCAR2, CCDC112, CCDC12, CCDC138, CCDC18, CCDC3, CCDC57, CCNG2, CCNL2, CCNQ, CCSAP,
CD55, CD72, CD99L2, CDC14A, CDC42EP2, CDCA7, CDH15, CDHR2, CDK2AP2, CDKN2D, CDON, CDS1, CEBPG, CENATAC, CENPX, CEP55, CEP57L1, CEP63, CEP76, CEROX1, CERS2, CETN3-AS1, CFAP184, CFL1, CHCT1,
CHGB, CHID1, CHPF2, CHSY1, CHTF18, CIB2, CIZ1, CLCN7, CLIC4, CLN6, CLN8, CLN8-AS1, CNBP, CNNM3, CNOT11, COL6A1, COSMOC, COX17, COX4I1, COX5A, CPEB2, CPEB2-DT, CPQ, CPSF1, CPTP,
CRACR2A, CRACR2B, CRELD2, CRKL, CRLF3, CSRP2, CSTB, CTBP2, CTSA, CTSH, CTTN, CYBC1, CYFIP1, CYREN, DACT3, DACT3-AS1, DAG1, DANCR, DBNDD2, DBP, DCXR, DCXR-DT, DDX3X, DDX55, DDX6,
DECR2, DENND3, DENND3-AS1, DENND6B, DEPDC4, DEUP1, DGCR8, DHCR7, DHCR7-DT, DHH-AS1, DHX30, DMXL1, DNAJC10, DNAJC5, DNM1, DNMT1, DOCK2, DPH7, DPP8, DPP9, DPY19L4, DPYSL2, DRG1, DYRK3, DYRK3-AS1,
E2F1, E2F7, E4F1, EDC4, EDF1, EEFSEC, EFCAB13, EFL1, EFR3A, EGFL7, EHD2, EHD4, EIF2AK4, ELMO2, ELOA, EMC8, EMD, EMP2, ENO3, ENSG00000124224, ENSG00000185168, ENSG00000188002, ENSG00000197912, ENSG00000203321, ENSG00000213999,
ENSG00000215464, ENSG00000223475, ENSG00000223799, ENSG00000224311, ENSG00000225407, ENSG00000226767, ENSG00000228175, ENSG00000228801, ENSG00000229539, ENSG00000229931, ENSG00000233483, ENSG00000234233, ENSG00000236519, ENSG00000237438, ENSG00000244560, ENSG00000244879, ENSG00000246889, ENSG00000248092, ENSG00000248235, ENSG00000248925, ENSG00000249141, ENSG00000249249, ENSG00000249494, ENSG00000250222, ENSG00000251396,
ENSG00000251604, ENSG00000254854, ENSG00000254860, ENSG00000255121, ENSG00000255139, ENSG00000255507, ENSG00000255872, ENSG00000257052, ENSG00000257252, ENSG00000258072, ENSG00000258285, ENSG00000258384, ENSG00000260007, ENSG00000260018, ENSG00000260081, ENSG00000260101, ENSG00000260281, ENSG00000260475, ENSG00000260526, ENSG00000261029, ENSG00000263293, ENSG00000265028, ENSG00000265257, ENSG00000267477, ENSG00000267905,
ENSG00000268643, ENSG00000269038, ENSG00000271335, ENSG00000271380, ENSG00000271784, ENSG00000272162, ENSG00000272556, ENSG00000272853, ENSG00000274605, ENSG00000274922, ENSG00000278952, ENSG00000279212, ENSG00000279227, ENSG00000279283, ENSG00000279613, ENSG00000282840, ENSG00000282996, EPAS1, EPS8L2, ERCC6, ERF, ERICH1, ETFB, EVL, EXOSC4,
EZR, F2R, FAABTP, FADS1, FADS3, FAM131A, FAM167A, FAM174C, FAM241B, FAM47E, FANCA, FANCE, FARP2, FASTK, FBH1, FBXL16, FBXL2, FBXO21, FBXW2, FERMT2, FGFR4, FGFRL1, FH, FHDC1, FHL2,
FIBCD1, FLYWCH2, FMNL2, FN3K, FOXD3, FOXD3-AS1, FOXJ2, FOXK2, FOXO1B, FPGS, FRG1, FRG1-DT, FRMD8, FYTTD1, FZD4-DT, FZD5, G6PD, GAA, GABRQ, GAK, GALK1, GALNS, GALNT18, GAPVD1, GAREM2,
GATAD2A, GCC2-AS1, GCN1, GFER, GFOD1, GFOD3P, GGA2, GIGYF2, GLI4, GLRX2, GLRX3, GLT8D1, GLUD1, GMEB2, GMFG, GMPPB, GORASP1, GORASP2, GPAA1, GPR107, GPR3, GPSM2, GSTZ1, GTF2IP4, HABP4,
HACD1, HADH, HAUS3, HBEGF, HDDC3, HEATR5A, HEATR5A-DT, HEXB, HEXD, HEYL, HIBADH, HIRA, HLCS-AS1, HMG20B, HMOX2, HMX3, HNRNPU, HNRNPUL1, HOXC-AS1, HPGD, HPS3, HSD11B1L, HSP90AA1, HTATIP2, HTT,
IBA57, IDH3A, IDI1, IER5L, IKBKG, IKZF1, IL10RB, IL18R1, IL27RA, IMMT, IMPA2, IMPDH1, INCA1, INKA2, INPP5F, IP6K1, IRF1, IRF7, ITGAE, ITGB4, IZUMO4, JMJD8, JPT2, KAZALD1, KCNH1,
KCNH4, KCNK5, KDM4B, KIAA0319, KIF17, KIF1B, KIF1C, KIFC2, KISS1R, KLF10, KMT2B, KPNB1, KRI1, LAMB4, LAP3, LARP4B, LCORL, LENG9, LEPROTL1, LIMS1, LINC01194, LINC01547, LINC01962, LINC02028, LINC02166,
LINC02352, LINC02356, LINC02846, LINC03143, LIPT2, LIPT2-AS1, LMF1, LMNA, LOC101927993, LOC101929536, LOC105371062, LOC105374655, LOC124900193, LOC124900275, LOC124904695, LOC124904917, LONP1, LRP12, LRRC27, LRRC37A5P, LRRC37A6P, LRRC45, LRRC59, LRRFIP2, LRWD1,
LSM5, LSM6, LSM7, LTBP2, LTO1, LYL1, LZTS2, MACF1, MAD2L2, MAFG, MAK16, MAN2B1, MAN2C1, MAP3K10, MAP3K7, MAPKAPK3, MARK3, MATCAP2, MBD2, MBD3L1, MBD6, MBNL1, MBOAT1, MBTPS1, MCM10,
MCM4, MCM9, MCRIP2, ME2, MEF2A, MELTF, METTL26, MGAT4B, MHENCR, MIB2, MICAL1, MICOS13, MIEN1, MIF, MILIP, MINK1, MIOS, MIR3190, MIR3659HG, MIR378D2HG, MIR4434, MIR4449, MIR4515, MIR5695, MIR5696,
MKNK2, MKRN1, MLXIPL, MMP24OS, MNMIP1, MOB3A, MOB4, MOCOS, MON1A, MON2, MORN1, MPHOSPH6, MPZL1, MRM2, MRPL20, MRPL20-AS1, MRPL34, MRPL38, MRPL40, MRPS2, MRPS28, MRTFA, MSL3, MTDH, MTFMT,
MTG1, MTHFS, MTMR3, MTRES1, MVD, MYDGF, MYH14, MYO5A, MYO6, N4BP2, NAA40, NAA50, NAAA, NAMPT, NAMPT-AS1, NAT9, NBEAL2, NBPF3, NCBP3, NDE1, NDUFA5, NDUFAF6, NDUFV2, NDUFV3, NECAB3,
NECTIN1, NECTIN2, NEDD1, NEK7, NEK9, NELFA, NETO2, NEURL2, NF2, NFATC3, NFE2L2, NFKBIE, NGFR, NHSL3, NIBAN3, NIPSNAP2, NKAIN4, NKIRAS2, NLRX1, NME4, NMRAL1, NMU, NNT, NOD1, NPC1,
NR4A3, NSFL1C, NSMCE3, NTNG2, NUB1, NUDT1, NUDT4, NUP98, OAT, ODAD1, OGFOD3, OPRL1, OPTN, ORAI1, OTULIN, OTULIN-DT, P4HA2, P4HB, PACS1, PANK2, PANK4, PANX1, PAQR9, PAQR9-AS1, PARK7,
PARP6, PAWRP1, PAXIP1, PBX3, PCBP2, PCGF6, PCMTD1, PCNT, PCYOX1, PDCD6, PDIA3, PDIA4, PDK3, PDLIM2, PDP1, PDSS1, PDXDC1, PDXDC2P, PDXDC2P-NPIPB14P, PEDS1, PEDS1-UBE2V1, PFN1, PGAP2, PGM2, PGS1,
PHAF1, PHETA1, PHF1, PHF3, PHF8, PHLDA1, PHRF1, PHYH, PIDD1, PIERCE1, PIEZO1, PIGS, PIN1, PIN1-DT, PIP5KL1, PITRM1, PJVK, PKM, PKMYT1, PLA2G4E-AS1, PLCB2, PLCD1, PLCG1, PLEKHF1, PLEKHG4,
PLIN2, PLLP, PLOD1, POGLUT1, POLA1, POLD2, POLD3, POLE4, POLN, POLR2B, POLR3C, POMGNT2, POMT2, POU3F1, PPARA, PPARD, PPFIA3, PPM1H, PPP1R14A, PPP2R2D, PPP2R5A, PPP3CC, PPP4C, PPP4R3A, PRIMPOL,
PRKCB, PRKDC, PRKRA, PRMT2IP, PRMT3, PROCA1, PRODHLP, PROKR1, PROX1, PRPSAP1, PRSS27, PSD, PSMD11, PSMG1, PSMG2, PTCH2, PTGES3L, PTGES3L-AARSD1, PTPN18, PTPRA, PUF60, PUM1, PURA, PWWP3A, PYCARD,
PYGO2, QSOX1, RAB11FIP1, RAB22A, RAB2A, RAB40B, RAB40C, RAB5IF, RAD17, RALGDS, RANBP1, RAP2B, RASGEF1B, RASL11B, RASSF5, RBM20, RBM33, RBM33-DT, RCAN3, RCCD1, RCN2, REEP4, RER1, REST, RETREG3,
REX1BD, RFX2, RGS12, RGS9, RHBDD1, RHBDF2, RIC8A, RING1, RIPK1, RMND5B, RN7SL521P, RN7SL525P, RNASEH2C, RNASET2, RNF103, RNF103-CHMP3, RNF115, RNF38, RNPS1, RNU6-2, RPA1, RPL35, RPL36, RPLP2, RPP38,
RPP38-DT, RPS27AP4, RPUSD1, RRAS2, RRBP1, RUBCN, RUNDC1, S1PR2, SAMD4B, SARAF, SAV1, SAXO2, SAXO3, SBNO2, SCAP, SCARB2, SCMH1, SCNN1G, SDF4, SEC1P, SECISBP2, SELENOOLP, SEMA4F, SEMA7A, SENP5,
SEPTIN5, SESN1, SETD5, SF1, SF3B2, SFR1, SGSM3, SHFL, SHMT1, SLC12A9, SLC12A9-AS1, SLC16A6, SLC1A5, SLC25A1, SLC25A10, SLC25A12, SLC25A13, SLC25A28, SLC25A43, SLC29A1, SLC2A8, SLC35A3, SLC35F2, SLC35H1, SLC38A10,
SLC38A12, SLC7A4, SLC7A5P1, SLC7A6, SLC8A2, SLX9, SMAP1, SMARCB1, SMG1P5, SMIM29, SMS, SMTN, SMYD4, SMYD5, SNAI3-AS1, SNAPC2, SNAPC4, SNORA26, SNRPA1, SNRPA1-DT, SOAT1, SORBS1, SOX12, SOX8, SPATA2L,
SPCS1, SPECC1L, SPECC1L-ADORA2A, SPHK2, SPIRE1, SPIRE2, SPOUT1, SPPL2A, SPPL2B, SPRED1, SQSTM1, SREBF1, SRRM2, SRRM2-AS1, SRRM3, SRSF6, SSH2, STAG1, STAG1-DT, STARD4, STAT3, STK11, STK32C, STMN3, STMP1,
STRIP2, STX16, STXBP1, STXBP2, SUCO, SUMO2, SUN1, SURF1, SURF2, SUV39H2, SVIL, SYCE2, SYCP2, TACC3, TADA2B, TAF9, TAFAZZIN, TALDO1, TANGO2, TBC1D5, TBC1D8, TBC1D8-AS1, TBCD, TBL2, TBXA2R,
TCEA1, TCF25, TCIRG1, TDH, TDH-AS1, TDP1, TEC, TECPR1, TEF, TESC, TFAP2A, THAP8, THUMPD3-AS1, TICAM2, TIMM29, TIRAP, TLCD4, TLCD4-RWDD3, TMCO1, TMED5, TMEM106B, TMEM123, TMEM123-DT, TMEM129, TMEM135,
TMEM147, TMEM147-AS1, TMEM14B, TMEM14B-DT, TMEM175, TMEM177, TMEM18, TMEM18-DT, TMEM259, TMEM39A, TMEM39B, TMEM70, TMEM9B, TNIP2, TONSL, TOR1B, TOR2A, TP53TG5, TPCN2, TPTEP1, TRAPPC2L, TRAPPC9, TRIM14, TRIM28, TRIM45,
TRIM7, TRMT2A, TRMU, TSC22D2, TSPAN12, TTC19, TTC21A, TTLL1, TTLL12, TTLL7, TUBB2A, TUBB4A, TUBB4B, TUBG1, TUBGCP5, TUSC2, TWSG1-DT, TXNDC11, TXNDC15, U2SURP, UBA2, UBE2G2, UBE3C, UCK1, UNC93B1,
UNKL, UPF3A, USP14, USP20, USP30, USP32, USP33, USP38, USP38-DT, USP39, USP48, USP9X, VAPA, VAPB, VOPP1, VPS9D1, VSIG10L, WDR37, WDR45B, WDR62, WDR83, WDTC1, WFS1, WHSC1L2P, WIZ,
WRNIP1, XTBD1, XYLB, YIPF2, YPEL1, YRDC, YWHAZ, Y_RNA, ZBTB21, ZC3H14, ZER1, ZFP64, ZFTRAF1, ZHX1, ZHX1-C8orf76, ZMYM5, ZNF174, ZNF18, ZNF181, ZNF212, ZNF213-AS1, ZNF276, ZNF318, ZNF326, ZNF367,
ZNF398, ZNF425, ZNF449, ZNF517, ZNF527, ZNF558, ZNF593, ZNF594, ZNF594-DT, ZNF638, ZNF653, ZNF706, ZNF75D, ZNF77, ZNF774, ZNF775, ZNF778, ZNF778-DT, ZNF782, ZNF786, ZNF837, ZNF852, ZSCAN32, ZSWIM6, ZSWIM7,
ZZZ3

Factor: RBM34 (RNA binding motif protein 34)
